# PD081763

Organism: Homo sapiens
Source: Probes & Drugs

Targets (4):
- CASP1 (caspase 1): biochemical pActivity 5.3
- CASP3 (caspase 3): biochemical pActivity 7.14
- CASP7 (caspase 7): biochemical pActivity 5.6
- CASP8 (caspase 8): biochemical pActivity 5.62
